Transcription factor: ZNF250 (zinc finger protein 250)
Species: Homo sapiens
Database: ChEA3 tissue library, adipose
Content: genes co-expressed with the factor in samples of this tissue

Co-expressed genes (300):
MCM9, ZNF619, PRDM5, ZNF236, SPICE1, CPLANE1, ZNF225, CCDC171, ATAD2B, TSEN2, DNAJC16, NRDE2, NPAT, ALMS1, GIGYF2, ZNF283, ZFYVE26, MED17, SCLT1, TUT4, NF1, ALG11, ZNF347, KIAA0825, KIAA0586,
SMAD2, RDH16, QSER1, ZFP82, ZNF780B, AMN1, TMPRSS4, ZNF264, SCAPER, SPG11, FANCM, CHD6, ZNF714, CDK12, PAPOLG, INVS, FGGY, ANKRD17, TPH2, KDM5A, CEP350, UBR5, BIRC6, ZNF81, ZNF407,
PAXIP1, SHPRH, MED13, ERCC6L2, CFAP251, RP11-9J18.1, MBD5, ABRAXAS1, VPS13B, BDP1, PHF3, DEPDC5, ZNF852, OTULIN, ZBED6, KMT2C, GALK2, TTC21B, TEX10, ZNF587B, CCDC169, PLEKHA5, TMEM67, ZNF451, ZRANB3,
HERC1, CSTPP1, CHP2, ZNF292, MDN1, MORN1, ZNF221, SRD5A1, N4BP2, BTBD7, RP11-386I23.1, DGKG, HELZ, BLTP1, SERPINA10, WDFY3, TCAF2, ZNF555, ZNF708, GLB1L3, HUWE1, NBEAL1, TRPM7, POFUT3, VPS13D,
ANKRD26, RAD51B, FBXL2, ADAM32, RP11-454F8.2, CBX5, SLC60A2, ERVW-1, BRWD1, TIGD1, APLF, ASH1L, SBNO1, REPS2, CHD9, ZNF141, KDM4C, B3GALNT2, EFCAB5, ZC3H14, SDCCAG8, SMG1, DDHD1, AC096949.1, CSMD3,
SLC12A2, TOR1AIP2, KMT2A, TOGARAM1, ZNF780A, RIF1, USP34, TEX9, MCPH1, ZNF782, PUS7L, XRCC2, GVQW1, BRAF, AC008072.1, CC2D2A, RP11-646I6.3, SLC4A1AP, GNL3L, RP11-468E2.4, DIP2C-AS1, CHRM5, MPV17L, PCDHGA8, USF3,
EPPIN, SETX, ASB4, EFCAB13, DST, FBXO15, ZNF814, NFX1, GS1-124K5.2, ZNF346, RP11-484L7.2, DLEU1, CCDC30, CLASP2, CFAP69, AGO3, FCRL5, ZNF808, RP11-536C10.3, HECTD4, BAZ2B, MTAP, RP11-15J10.8, SMG1P3, GPATCH2L,
LPP, INSYN2A, RP11-176H8.1, ZNF587, ZNF846, KCNV1, NOTCH2NLA, TMEM40, ACSM2A, POTEC, ZNF611, CLASP1, TEX35, ZNF471, ABI2, USP37, UGT1A1, RP1-76C18.1, CTCFL, GADL1, MTRFR, ZNF484, SPATA6L, MYLK3, USP9X,
BTBD18, DDX6, EYS, AVL9, CTD-2206N4.4, ATM, IQCF3, ACSM2B, B3GAT1, VPS13C, ZNF91, BRD10, GMEB1, DNAJB7, CSPP1, ZNF623, XRN1, ZNF844, INSR, KANSL1L, ATG2B, TRIP12, PCM1, TSPAN19, SLC30A4,
BRWD3, THOC5, IGFL4, PGBD2, RP11-288K12.1, DPY19L2P2, TET1, CDC42BPA, FAM151B, CTD-2554C21.2, EFHC1, OXNAD1, CRYBG3, MPP4, ZNF670-ZNF695, ZNF480, ZNF562, KIAA2012, PCDHGB8P, KALRN, POLR3A, PPIP5K2, SLC22A25, REDIC1, LHFPL5,
POTEI, RP11-124L9.2, FIP1L1, AKR1B15, CEP83, MAML2, ARHGAP5, ZNF429, RP11-578F21.1, TRRAP, GTPBP10, PRDM7, FRYL, CDK13, SCART1, MYCBP2, B4GALNT2, NCOR1, IL1RAP, SYNE2, REST, PHACTR2, REV3L, SFT2D2, PHF20,
NOPCHAP1, FMO5, ZBTB37, CCDC90B, ABCB9, CYP20A1, SLFN12L, ZNF573, SNIP1, PDE6A, MED13L, CYB5R4, UTRN, AKAP9, ZNF567, HUS1, MLH3, CLOCK, RP11-749H20.3, ZNF552, RP11-188C12.2, BORCS5, C6orf163, RELL1, ERC1
